Gene set: EBNA2-21746931-IB4-LCL-HUMAN
Species: Homo sapiens
Database: Harmonizome dataset ChEA Transcription Factor Binding Site Profiles
Study: PMID:21746931
Set type: transcription factor binding site profile
Association: gene-transcription factor binding site profile associations from low-throughput or high-throughput transcription factor functional studies
Measurement: association by data aggregation

Genes (1427):
AAGAB, AAK1, AARS2, ABCB1, ABCB9, ABCD4, ABHD11, ABITRAM, ABL1, ACP1, ACRBP, ACSS2, ACTA2, ACTBL2, ACTR1A, ADAMTS12, ADAMTS7, ADCY6, ADGRE5, ADISSP, ADO, ADRB3, AEN, AGAP11, AGPAT5,
AJUBA, AK2, AKAP5, AKT2, ALDH7A1, ALDH9A1, AMZ1, ANAPC15, ANAPC5, ANGPTL6, ANKLE1, ANKRD13B, ANKRD24, ANKRD30BP2, ANKRD35, ANKRD46, ANO9, ANP32D, ANXA7, AP1M1, AP2A1, APBA3, APC2, APCDD1, APEX1,
APMAP, AQP10, ARAP3, ARCN1, ARF6, ARFIP1, ARFRP1, ARIH2, ARIH2OS, ARSJ, ART4, ASB18, ASGR1, ASGR2, ASPG, ASPRV1, ASTL, ATG14, ATP13A3, ATP1A1, ATP1A3, ATP5F1A, ATP5F1D, ATP5MF, ATP5MG,
ATP8B4, ATRAID, ATRIP, ATXN1L, ATXN3, AUTS2, AWAT2, AXDND1, B3GNT2, B3GNT3, B3GNT7, BABAM1, BACE1, BCAR3, BCAS2, BCKDK, BCL3, BCLAF1, BEST2, BHLHE23, BHLHE40, BLCAP, BLK, BLM, BMAL1,
BMP1, BPGM, BPI, BPIFA1, BRAF, BRD4, BRK1, BTBD2, BTBD6, BTN2A3P, C14orf39, C16orf96, C17orf78, C1QTNF3, C20orf173, C2CD2, C2CD2L, C2CD3, C3, C4orf33, C5orf58, C9orf43, CA11, CA7, CACNG5,
CACTIN, CALCB, CALHM1, CALHM3, CALHM5, CALM2, CALY, CAMK1, CAMK1G, CAPN1, CAPN15, CAPNS2, CAPSL, CARD11, CARD9, CARHSP1, CATSPER1, CATSPER4, CATSPERB, CBFB, CCAR1, CCDC107, CCDC120, CCDC166, CCDC170,
CCDC40, CCDC51, CCDC85B, CCDC86, CCER1, CCT6A2P, CD177, CD209, CD274, CD300E, CD44, CD48, CD58, CD70, CD82, CDCA4, CDH23, CDH24, CDH5, CDKL4, CDR2L, CEACAM18, CEACAM6, CEBPZ, CELA2B,
CENPS, CEP104, CEP85, CERS1, CFAP141, CFAP90, CFHR4, CFLAR, CFP, CHLSN, CHP2, CHST3, CHTF8, CIB4, CIBAR2, CIMAP1A, CIMIP2A, CLASP1, CLDN20, CLDN6, CLEC4E, CLIP2, CLOCK, CLPS, CLTB,
CLVS1, CMTM2, CNIH3, CNKSR2, CNN2, CNOT12, CNRIP1, CNTN2, COA1, COL16A1, COL20A1, COL28A1, COPG1, COPS7A, COQ6, CORO7, COX16, COX19, CPNE6, CREG2, CRIP1, CRY1, CSAG2, CSAG3, CSE1L,
CSPG4, CST6, CST9L, CT55, CTDNEP1, CTNNAL1, CXCL8, CXorf38, CXXC5, CYGB, CYP2G1P, CYP2W1, CYP3A43, CYTH3, DBNDD2, DCAKD, DCD, DCST1, DCST2, DCSTAMP, DCTN1, DCTN4, DDOST, DDX11L2, DDX27,
DDX50, DDX56, DEFB116, DEK, DENND10, DENND10P1, DENND1C, DEPDC4, DFFB, DIP2C, DIRC3, DISP1, DMAC2L, DMTF1, DNAAF1, DNAJB6, DNAJB8, DNASE1L1, DND1, DNMT1, DNTTIP1, DOCK2, DOCK8, DOCK8-AS1, DOLPP1,
DPEP3, DPF2, DPH1, DPH3, DRC11, DRC3, DSCC1, DSN1, DUSP11, DUSP16, DUSP22, DUSP5, E2F2, EAF1, EBF4, ECD, ECSCR, EDC3, EDF1, EEF1AKMT2, EEF2K, EEPD1, EFCAB3, EFHD1, EFNA3,
EFS, EGOT, EHBP1L1, EHD1, EIF1B, EIF2AK3, EIF2B1, EIF3A, EIF3G, ELAPOR2, ELOA3BP, ELOVL5, ELP1, ELP5, EMC6, EML3, EN2, ENTPD6, EPG5, ERAS, ERC2, ERG, ERI2, ERLN, ETHE1,
ETV4, ETV6, EVA1C, EXOC6B, EXOSC2, EXT1, EXTL2, F12, F13B, FABP3, FAM110D, FAM114A2, FAM120B, FAM149B1, FAM161B, FAM163A, FAM163B, FAM184B, FAM238A, FAM3B, FAM53A, FARP1, FAS, FASTKD3, FASTKD5,
FBH1, FBN3, FBXO34, FBXO45, FBXW9, FCAR, FCER1A, FCMR, FEM1A, FEM1B, FERMT2, FERMT3, FEV, FEZ1, FGF12, FGFRL1, FIBP, FIGNL2, FKBP10, FLJ23867, FLNB, FLYWCH1, FMO6P, FNDC5, FOXF1,
FOXN1, FOXP4, FRRS1L, FUCA1, FUT2, FUZ, FYN, FZD2, G0S2, GABPB1, GABPB1-IT1, GAGE12C, GAGE12D, GAGE12E, GAGE12G, GAGE12I, GAGE6, GALNT15, GAPDH, GARIN1A, GATAD2A, GBA2, GBP1P1, GDF1, GET4,
GFI1B, GFM1, GFUS, GGCX, GIGYF1, GIMAP1, GIT1, GLIPR1L2, GLYATL1, GLYCTK, GM2A, GMCL2, GMNN, GNA13, GNA15, GNB1, GNB3, GNLY, GOLGA6B, GP5, GPAA1, GPATCH11, GPI, GPKOW, GPM6B,
GPR146, GPR155, GPR162, GPR19, GPR21, GPR34, GPR45, GPRIN1, GRAPL, GRID1, GRIN2D, GRIP2, GRK2, GRK5, GRK6, GRM4, GRPEL2, GRTP1, GRWD1, GSS, GSTM1, GTF2H3, GTF3A, GUCA1A, GUK1,
H1-10, H1-5, H2AJ, H2AP, H4C12, HABP2, HARS1, HARS2, HAUS1, HAUS8, HBA1, HBA2, HDAC6, HDHD2, HEATR5B, HEATR6, HELQ, HERC4, HERPUD2, HHEX, HIBADH, HID1, HIGD1B, HIPK4, HIRIP3,
HIVEP2, HIVEP3, HM13, HNRNPLL, HOMEZ, HOXA3, HOXB8, HOXC13, HOXC4, HOXC5, HOXC6, HOXC9, HPCAL4, HPSE, HRNR, HSDL1, HSP90AB4P, HSPA2, HTR2B, HTR3B, IAH1, ICAM1, ICAM4, ICAM5, IDI2,
IFI16, IFIT3, IFITM3, IFITM5, IFNA2, IFNAR2, IFT20, IFT43, IGF1, IGLON5, IGSF22, IL12RB1, IL13, IL17B, IL18, IL2RG, IL32, IL4R, ILK, ING4, INO80, INO80E, INPP5B, INSIG1, IQCH,
IQCN, IQGAP2, IRAK2, IRF6, ISG20, ISL2, ISOC2, ITGAM, ITIH4, ITPRIPL1, ITPRIPL2, IZUMO4, JOSD2, JPT2, JUN, KALRN, KAT5, KCNA3, KCNC4, KCNK15, KCNK17, KCNN1, KCNN3, KCNQ2, KCNT1,
KCNV2, KCP, KCTD16, KDELR1, KIAA2013, KIF26A, KIFBP, KIR3DX1, KLF10, KLF3, KLHDC8A, KLHL20, KLHL23, KLHL36, KLHL5, KLRC2, KMT2A, KNDC1, KPNA6, KPRP, KREMEN2, KRT12, KRT17, KRT222, KRT23,
KRT6C, KRT74, KRTAP13-2, L2HGDH, L3MBTL1, LAIR2, LAMC1, LANCL3, LARS1, LCE1A, LCE2C, LCE6A, LCN1, LCN2, LCN9, LCOR, LCT, LDB1, LELP1, LENEP, LENG1, LENG8, LEP, LETM2, LHX1,
LIAT1, LILRA1, LILRA2, LILRB2, LILRB5, LILRP2, LINC00029, LINC00208, LINC00235, LINC00299, LINC00303, LINC00323, LINC00696, LINC01555, LINC02870, LINC02875, LINC02909, LIPJ, LIPK, LITAF, LOC100128076, LOC100129046, LOC100129917, LOC100130673, LOC100133315,
LOC100287015, LOC100288778, LOC100379224, LOC100630918, LOC115110, LOC151484, LOC153684, LOC284379, LOC286238, LOC339807, LOC340357, LOC400620, LOC440700, LOC63930, LOC643486, LOC81691, LOXHD1, LPCAT2, LPCAT4, LPIN1, LRFN4, LRP6, LRRC15, LRRC37A3, LRRC43,
LRRC55, LSP1, LTAP1, LTBP2, LY75, LY86, LYPD1, LYPD2, LYPLA2, LYZL2, MACROH2A2, MAGOHB, MAMSTR, MAN2B1, MANBA, MAP1S, MAP2K5, MAP3K11, MAP3K5, MAP7D2, MAPK14, MAPK8IP1, MARCHF2, MARS2, MAT2A,
MATK, MATN3, MAU2, MBD3L2, MBTPS1, MCOLN3, MCPH1, MCRIP2, MDFI, MEAK7, MECP2, MED12L, MED25, MED6, MEG8, MELTF, METTL27, METTL6, MFAP3, MFN2, MFSD6, MFSD6L, MIGA1, MIGA2, MILR1,
MIR1193, MIR1200, MIR1234, MIR1287, MIR1292, MIR147A, MIR181A2, MIR181C, MIR181D, MIR1909, MIR192, MIR193B, MIR199B, MIR210, MIR210HG, MIR2681, MIR2909, MIR3173, MIR32, MIR320A, MIR339, MIR3654, MIR3656, MIR365A, MIR3675,
MIR3679, MIR3917, MIR3921, MIR3935, MIR4254, MIR4278, MIR4289, MIR4316, MIR4440, MIR4443, MIR4446, MIR4461, MIR4465, MIR4489, MIR4513, MIR4532, MIR4635, MIR4648, MIR4674, MIR4695, MIR4703, MIR4716, MIR4717, MIR4733, MIR4746,
MIR4749, MIR4752, MIR4756, MIR494, MIR519C, MIR543, MIR550A1, MIR550B1, MIR551A, MIR589, MIR630, MIR639, MIR671, MIR767, MIR769, MIR922, MIR92B, MISO1, MLF1, MLLT10, MLLT10P1, MMEL1, MMP25, MMRN2, MNAT1,
MRAS, MRGBP, MRGPRF, MRPL43, MRPL46, MRPL54, MRPL9, MRPS11, MRPS18C, MS4A10, MTA1, MTAP, MTHFD1, MTRNR2L4, MTRNR2L8, MTRR, MTUS1, MUC1, MUC5B, MUSK, MX2, MXD3, MYBPC3, MYCBP, MYD88,
MYH11, MYH14, MYH6, MYH7, MYH7B, MYL12A, MYLK2, MYLK3, MYO7A, MYO9B, MYOM2, MYSM1, NAA15, NABP2, NANOS3, NAV1, NAV2, NBPF6, NDUFA3, NDUFAF7, NDUFC1, NDUFS8, NEURL1, NF1, NFASC,
NFS1, NFU1, NIF3L1, NKD2, NKPD1, NMRK2, NMT1, NONO, NOP14-AS1, NOP2, NOP56, NOSIP, NOTCH1, NPC1L1, NPIPB3, NRARP, NRROS, NTN3, NTPCR, NTSR2, NUB1, NUBP1, NUCB1, NUDT17, NUP98,
NYX, OAZ1, OAZ3, OCIAD2, OGA, OGDH, OGT, OMA1, OR10G2, OR10J3, OR13C5, OR1F1, OR2B2, OR2V2, OR2Y1, OR4C6, OR4L1, OR4N5, OR52B6, OR5B3, OR5M9, OR6C65, OR6C75, OR6K2, OR7D2,
OR8A1, OR8G1, ORAI2, ORC2, ORMDL3, OSBPL8, OSCAR, OSGEP, OTOL1, OTUB1, OXNAD1, P2RX5, P2RY11, P3H3, P3H4, P4HTM, PADI2, PAEP, PALM2AKAP2, PAQR7, PARP1, PATE3, PCDHGC5, PCGF3, PCNA,
PCNX3, PCYT1A, PDCD1LG2, PDE4C, PDE6C, PDLIM3, PDLIM4, PEAK3, PELI1, PET100, PEX14, PF4, PFKM, PGAP2, PGBDF, PGBP, PGGHG, PGLYRP1, PGLYRP3, PGM5, PGPEP1, PHACTR2, PHLDB1, PIAS1, PIGM,
PIGS, PIK3C2B, PIK3R2, PIP4P1, PITHD1, PITPNM2, PKD1L1, PKN1, PLCD1, PLEKHD1, PLEKHG4, PLEKHM3, PLG, PLGRKT, PLPBP, PLSCR3, PLXND1, PMM2, PMP2, PMS2P2, PMVK, PNKP, PNPLA1, PNPLA6, POLA2,
POLD1, POLE3, POLR3C, POLR3D, POMP, POTED, POU5F1P4, PPAN, PPARGC1B, PPIL3, PPM1N, PPME1, PPP1R12C, PPP1R14B, PPP1R2, PPP1R3E, PPP3R1, PPP4C, PPP4R3A, PRAG1, PRDM12, PRDX1, PRDX3, PRELID3A, PRKACG,
PRLH, PRM2, PRMT1, PRMT7, PROC, PRPF8, PRPSAP1, PRR29, PRRC2C, PRRG2, PRRX1, PRSS1, PRSS16, PRSS53, PRSS57, PRTN3, PRXL2B, PSMA3, PSMC4, PSME3IP1, PSME4, PSMF1, PSPN, PTCH1, PTGER1,
PTK6, PTN, PXN, PYHIN1, QRICH1, QRSL1, QSOX2, RAB1B, RAB3A, RAB40C, RAD52, RAMAC, RASA1, RASGRF1, RASSF10, RBBP7, RBBP8NL, RBM17, RBM45, RCBTB1, RCSD1, RDH12, RECQL5, REPS2, RETREG3,
REXO1, RFESD, RFX2, RFX7, RGL3, RGP1, RGPD4, RGS14, RGS8, RHBDL1, RHOT1, RIDA, RIN2, RIPK4, RMRP, RNASEH2A, RNASEH2B, RNF113B, RNF115, RNF121, RNF175, RNF220, RNF32, RNF32-DT, RNF4,
RNF41, RNGTT, ROM1, ROMO1, RORC, RP9, RPGR, RPL23A, RPL23AP32, RPL35A, RPL37, RPL6, RPL7L1, RPP14, RPP25L, RPP38, RPP38-DT, RPS10P7, RPS25, RPS7, RRAD, RRAGD, RRP1, RRP15, RRP8,
RSPH4A, RSPRY1, RTN2, RTN4IP1, RTN4RL1, RUSC1, RXFP2, S100A10, S100A6, S100A7, S100A7P3, S100A8, S100P, S1PR5, SAA1, SACK1G, SALL2, SAP30BP, SAT2, SCAF4, SCAND3, SCARNA14, SCG2, SCGB1D4, SCLT1,
SCML4, SCN2A, SCYL2, SDE2, SDHAP3, SDHD, SEMA3B, SEMA5B, SENP1, SEPTIN1, SERINC2, SERINC5, SERPINA6, SERPINB1, SERTAD1, SET, SGCG, SH3GLB2, SH3YL1, SHC2, SHCBP1L, SHD, SHKBP1, SHROOM3, SIGMAR1,
SIRPB1, SIRT6, SIT1, SIX2, SIX4, SIX6, SLAMF8, SLC11A1, SLC12A9, SLC16A10, SLC17A7, SLC17A9, SLC19A3, SLC22A20P, SLC22A4, SLC25A22, SLC25A38, SLC25A41, SLC26A9, SLC29A2, SLC2A10, SLC30A3, SLC30A7, SLC30A8, SLC35C1,
SLC35F4, SLC41A3, SLC45A3, SLC49A3, SLC5A6, SLC5A7, SLC6A6, SLC71A1, SLC75A1, SLC7A5, SLC7A6OS, SLC9A3, SMAD5, SMAD7, SMARCA2, SMARCE1, SMCR5, SMTNL1, SMTNL2, SMU1, SNAP23, SNAPC4, SND1, SNHG15, SNORA51,
SNORA71C, SNORD105, SNORD105B, SNORD110, SNORD42A, SNORD42B, SNORD4A, SNORD4B, SNORD56, SNORD57, SNORD72, SNORD86, SNRPD1, SNRPE, SNX27, SOHLH1, SPAG4, SPC24, SPEM2, SPEN, SPEN-AS1, SPIN2A, SPRR2B, SRMS, SRPX,
SRRM4, SSC5D, ST3GAL1, ST3GAL2, ST3GAL5, STAG3L3, STAM2, STARD3, STC1, STEEP1, STK11, STK32C, STMN1, STOML2, STPG3, STPG4, SUFU, SUGP1, SULT6B1, SUMF1, SUV39H2, SVOP, SYNGR2, SYNGR3, SYNJ2BP,
SYNPO, SYNRG, SYT12, SYVN1, TAAR9, TACSTD2, TAF15, TAF1A, TAFAZZIN, TAGAP, TAOK2, TARM1, TAS2R46, TAX1BP3, TBC1D16, TBC1D23, TBC1D3B, TBC1D5, TBX10, TBX6, TCHH, TCIRG1, TCP11, TEAD1, TECR,
TGFB2, TGFB3, THAP3, THRAP3, THTPA, TIAM2, TIGD4, TIMM13, TIMM8B, TIPRL, TLR2, TLR7, TM2D1, TM6SF2, TMA7, TMCC3, TMED4, TMED6, TMEM108, TMEM132A, TMEM141, TMEM150A, TMEM151A, TMEM163, TMEM170B,
TMEM174, TMEM186, TMEM192, TMEM212, TMEM219, TMEM229B, TMEM259, TMEM41A, TMEM54, TMEM81, TMEM9, TNFAIP1, TNFAIP3, TNFRSF10A, TNFRSF10A-DT, TNFRSF14, TNFRSF17, TNFRSF18, TNFRSF1A, TNFSF14, TNFSF9, TNIP2, TNP2, TOM1L2, TOP2A,
TOR4A, TOX2, TP53TG5, TP73, TPX2, TRAPPC4, TRIB1, TRIB3, TRIM4, TRIM47, TRIM54, TRIM65, TRIM78P, TRIM8, TSNAX, TSPAN14, TSPAN16, TTC9B, TTPA, TUBB4A, TUBG1, TULP2, TUSC2, TVP23A, TWNK,
TXNDC15, TXNRD3, TYSND1, UBALD2, UBAP2L, UBE2E1, UBE4A, UBLCP1, UBOX5, UQCR11, USHBP1, USP49, UTP4, VAMP2, VAMP4, VAMP5, VAV2, VENTX, VHL, VIL1, VPS18, VPS25, VRTN, WASF2, WBP2,
WDFY2, WDR33, WDR53, WDR54, WDR83, WDR83OS, WEE1, WFDC1, WFDC3, WFIKKN1, WHAMMP2, XAB2, XKR8, XRCC1, YIF1A, YIPF5, YJEFN3, YJU2B, YPEL3, YPEL4, ZBED8, ZBTB10, ZBTB40, ZBTB41, ZC3H4,
ZCCHC3, ZDHHC19, ZDHHC23, ZGPAT, ZKSCAN1, ZMAT2, ZNF112, ZNF157, ZNF195, ZNF197, ZNF205, ZNF224, ZNF225, ZNF227, ZNF292, ZNF321P, ZNF322, ZNF347, ZNF366, ZNF385A, ZNF391, ZNF436, ZNF436-AS1, ZNF444, ZNF48,
ZNF517, ZNF525, ZNF546, ZNF57, ZNF575, ZNF579, ZNF625, ZNF654, ZNF663P, ZNF683, ZNF695, ZNF706, ZNF732, ZNF738, ZNF747, ZNF764, ZNF775, ZNF780B, ZNF786, ZNF835, ZNF93, ZNHIT2, ZP2, ZPBP2, ZSCAN10,
ZSCAN21, ZSCAN23
